Organism: Mus musculus
Source: miEAA, GO Annotations indirect mature

microRNAs (126):
- mmu-let-7a-5p
- mmu-let-7b-5p
- mmu-miR-100-5p
- mmu-miR-105
- mmu-miR-1192
- mmu-miR-1258-5p
- mmu-miR-125a-3p
- mmu-miR-1264-3p
- mmu-miR-129-5p
- mmu-miR-132-3p
- mmu-miR-133a-3p
- mmu-miR-146a-5p
- mmu-miR-149-5p
- mmu-miR-150-5p
- mmu-miR-155-5p
- mmu-miR-15a-5p
- mmu-miR-15b-5p
- mmu-miR-16-5p
- mmu-miR-17-5p
- mmu-miR-185-5p
- mmu-miR-1896
- mmu-miR-1903
- mmu-miR-1906
- mmu-miR-1907
- mmu-miR-1928
- mmu-miR-195a-5p
- mmu-miR-1970
- mmu-miR-1983
- mmu-miR-199a-5p
- mmu-miR-19b-3p
- mmu-miR-20a-5p
- mmu-miR-221-3p
- mmu-miR-222-3p
- mmu-miR-24-3p
- mmu-miR-26a-5p
- mmu-miR-291a-3p
- mmu-miR-291a-5p
- mmu-miR-291b-5p
- mmu-miR-294-3p
- mmu-miR-295-3p
- mmu-miR-301b-3p
- mmu-miR-302a-3p
- mmu-miR-302b-3p
- mmu-miR-302d-3p
- mmu-miR-3064-5p
- mmu-miR-3068-5p
- mmu-miR-3069-3p
- mmu-miR-3077-3p
- mmu-miR-3085-3p
- mmu-miR-3087-3p
- mmu-miR-3089-5p
- mmu-miR-3093-3p
- mmu-miR-3095-3p
- mmu-miR-3098-5p
- mmu-miR-30a-5p
- mmu-miR-30c-5p
- mmu-miR-3106-5p
- mmu-miR-3110-5p
- mmu-miR-322-5p
- mmu-miR-324-3p
- mmu-miR-329-3p
- mmu-miR-33-5p
- mmu-miR-340-5p
- mmu-miR-342-3p
- mmu-miR-344d-3p
- mmu-miR-344e-3p
- mmu-miR-3470a
- mmu-miR-3470b
- mmu-miR-3473a
- mmu-miR-3473c
- mmu-miR-3473d
- mmu-miR-3475-3p
- mmu-miR-362-3p
- mmu-miR-363-5p
- mmu-miR-375-3p
- mmu-miR-377-3p
- mmu-miR-410-3p
- mmu-miR-412-3p
- mmu-miR-466d-5p
- mmu-miR-466f-3p
- mmu-miR-466h-5p
- mmu-miR-466i-5p
- mmu-miR-466j
- mmu-miR-466k
- mmu-miR-466l-5p
- mmu-miR-466m-3p
- mmu-miR-466m-5p
- mmu-miR-466n-5p
- mmu-miR-466o-3p
- mmu-miR-466q
- mmu-miR-467f
- mmu-miR-490-3p
- mmu-miR-495-3p
- mmu-miR-497a-5p
- mmu-miR-503-5p
- mmu-miR-5114
- mmu-miR-5125
- mmu-miR-5127
- mmu-miR-5133
- mmu-miR-541-5p
- mmu-miR-546
- mmu-miR-5626-3p
- mmu-miR-568
- mmu-miR-590-3p
- mmu-miR-599
- mmu-miR-669c-3p
- mmu-miR-669d-5p
- mmu-miR-669m-5p
- mmu-miR-672-3p
- mmu-miR-674-5p
- mmu-miR-686
- mmu-miR-696
- mmu-miR-697
- mmu-miR-6998-3p
- mmu-miR-7018-5p
- mmu-miR-7025-5p
- mmu-miR-703
- mmu-miR-7220-5p
- mmu-miR-742-3p
- mmu-miR-760-3p
- mmu-miR-7b-5p
- mmu-miR-882
- mmu-miR-883a-5p
- mmu-miR-9-5p
- mmu-miR-99a-5p
- mmu-miR-99b-5p

microRNA set: peroxisome proliferator activated receptor binding (GO:0042975)
